# levobupivacaine

Organism: Homo sapiens
Source: DrugCentral

Targets (8):
- HTR3A (5-hydroxytryptamine receptor 3A): ion channel
- PTGER1 (prostaglandin E receptor 1): gpcr
- SCN1A (sodium voltage-gated channel alpha subunit 1): pIC50 5.79; ion channel
- SCN4A (sodium voltage-gated channel alpha subunit 4): blocker; mechanism of action; ion channel
- KCND3 (potassium voltage-gated channel subfamily D member 3): pIC50 4.5; ion channel
- KCNH2 (potassium voltage-gated channel subfamily H member 2): pIC50 4.89; ion channel
- KCNA5 (potassium voltage-gated channel subfamily A member 5): ion channel
- CYP2D6 (cytochrome P450 family 2 subfamily D member 6 (gene/pseudogene)): pIC50 6.707; enzyme
